Organism: Homo sapiens
Source: Enrichr library PFOCR Pathways 2023
Set type: genes read from a pathway figure of a published paper
Resource: https://pfocr.wikipathways.org/

Genes (10):
- IDH1 (isocitrate dehydrogenase (NADP(+)) 1)
- SMAD3 (SMAD family member 3)
- GRB2 (growth factor receptor bound protein 2)
- FBP1 (fructose-bisphosphatase 1)
- GCLC (glutamate-cysteine ligase catalytic subunit)
- LDHA (lactate dehydrogenase A)
- SMAD2 (SMAD family member 2)
- PFKFB3 (6-phosphofructo-2-kinase/fructose-2,6-biphosphatase 3)
- SLC27A2 (solute carrier family 27 member 2)
- CAV1 (caveolin 1)

Gene list: PMC7865468 F1
Study: PMC7865468
